Relations of Homo sapiens HRH1 in curated interaction databases, through Pathway Commons

HRH1 interacts with ADGRA3 (IntAct/BioGRID) [PMID 28298427]; ATP6V0A1 (IntAct/BioGRID) [PMID 28298427]; CD81 (IntAct/BioGRID) [PMID 28298427]; CNBP (IntAct/BioGRID) [PMID 28298427]; DHRS7 (IntAct/BioGRID) [PMID 28298427]; IL6 (IntAct/BioGRID) [PMID 25241761]; LIMS2 (IntAct/BioGRID) [PMID 28298427]; MAT2B (IntAct/BioGRID) [PMID 28298427]; SH3GL1 (IntAct/DIP) [PMID 25517094]; SH3GL2 (IntAct/DIP) [PMID 25517094]; SH3GL3 (IntAct/DIP) [PMID 25517094]; SLC35B1 (IntAct/BioGRID) [PMID 28298427]; SLC43A2 (IntAct/BioGRID) [PMID 28298427]; VIRMA (BioGRID) [PMID 29507755]; WLS (IntAct/BioGRID) [PMID 28298427]; YIPF3 (IntAct/BioGRID) [PMID 28298427].